endocardial cushion cell development (GO:0061444)
Danio rerio, FishEnrichr library GO Biological Process GeneRIF Predicted zscore

Set type: genes predicted for the term from their co-expression with genes already linked to it

Genes (114):
notch1b, rnf207b, mef2ca, sdc4, gas6, col18a1a, heg1, popdc1, unc45b, sox9a, mcamb, actn2b, alcama, col2a1b, tbx5a, notch3, wls, inppl1a, mmp15b, lbx2, rock2a, kank3, wnt5b, hmcn2, mmp15a,
myo1ea, nppb, slit3, tgfb2, gli2a, tie1, dusp6, ism1, quob, dtnba, erbb2, nppa, mustn1b, lamb1a, spry4, pdgfra, itgb1a, col1a1b, myo1cb, piezo1, col4a6, tgfb3, fgf3, amotl2a, cav1,
cemip2, plod1a, hspb7, cdh2, fermt2, creb3l2, foxc1a, tnnt2a, ccdc80, col12a1a, gna12a, hapln1a, col12a1b, il6st, fzd2, gata6, bmp10, adgra2, cdon, cdh5, hspb11, wwtr1, kcnh6a, yap1, ephb4b,
smyd1b, smad1, msna, mmp14a, vclb, gata5, efemp2a, myh10, ltbp3, pdgfrb, lrrc39, net1, myo18ab, vgll4b, ppp2r3a, ldb3a, msrb3, lrp5, foxc1b, trim63a, boc, mmp2, tpm4a, fgfr2, nkx2-5,
popdc2, mical2a, tbx20, meis1b, macf1a, jam3b, ephb4a, krt8, gata4, prdm5, hspg2, zeb1b, ednraa, itga5
